Organism: Mus musculus
Source: MSigDB 2026.2.Mm, Mammalian Phenotype Ontology

Members (1045):
Ptch2, Soat1, Glra2, Nkx2-3, Ppp2r2b, Il17a, Fasl, Epx, Traf6, Hnrnph1, Myd88, Riox2, B4galt1, Bcl6b, Slc35c1, Itgb3, Senp1, Tor3a, Inpp4b, C1qtnf4, Col1a2, Sugct, Gpc3, Sod1, Trap1,
Maea, Hfe, Sctr, Slc6a6, Kcne1, Prelp, Ecm1, Rsph9, Hsd17b4, Hprt1, Gsx1, Cmklr1, Iapp, Galnt3, Cnot3, Cabp1, Prkcd, Ltbr, Slc20a2, Prdm11, Cd177, Duox2, Tmem121b, Stk4, Il6st,
Il36g, Sell, Fgfbp3, Zswim1, Cartpt, Gfi1, Rgl1, Grp, Ano5, Ctsl, Pank3, Slc29a3, Qprt, Gimap6, Zfp36l2, St6gal1, Mpl, Abcc9, Plp1, Tspan9, Tmem178, Itgae, Fhip1b, Lage3, Lta,
Wipf1, Lef1, Lrp5, Bag3, Abcd1, Btc, Prf1, Amotl2, Apc, Usp45, Synpo2, Tbk1, Pilra, Kiss1r, Tusc2, Cops7a, Dcaf15, Dsg3, Bckdha, Pld4, Rassf2, Nlrp1a, Pik3ap1, Podxl2, Bcl3,
Pthlh, Ticam1, Hspg2, Idh2, Fnip1, Tyrobp, Smoc1, Plcl2, Il20ra, Snx10, Serpinb1a, Rnase2a, Relb, Abcb4, Spata24, Pdlim7, Yod1, Abcc2, Hhex, Brpf1, Slc7a7, Dido1, Ppt1, Ecsit, Gjc2,
Runx3, Fbn1, Ighm, Runx1, Ccdc183, Dck, Prss27, Spr, Batf3, Adipor1, Plat, Serpinb2, Fbxw8, Atf4, Cbx5, Nedd4l, Mir146, Il17ra, Slc15a3, Fcgr3, Ncor2, Nwd1, Afap1l2, Ifnar1, Pole4,
Cdh5, Lgals2, Ptpn11, Peli1, Cftr, Zfp36, Ccdc92, Cd22, Il10ra, Lmbr1l, Zfp207, Fzd9, Asxl1, Gulp1, Irak3, Ffar2, Skic8, Man2b2, Lpin3, Gnb1l, Dpp4, Pkd1, Mgat4b, Vps35, Neil2,
Krt8, Cog6, Hgsnat, Vstm2l, Dicer1, Git2, Ing4, Cdh10, Gimap5, Kdm5a, Usp22, Csf2ra, C3, Qpctl, Nbeal2, Bdp1, Rnf216, Sh2b3, Diaph1, Zc3h12c, Plscr1, Tagln2, Klk4, Csf1r, Lilrb4a,
Cd47, Msn, Txnl1, Map3k9, Farp2, Ccr4, Ppp4c, Sting1, Jak2, Atp2b1, Sqstm1, Plekhm1, Epas1, Sgpl1, Rbp1, Gnptab, Socs3, Nlrp12, Rag1, Bmp7, Elmod1, Rag2, Upf3b, Sh3tc1, Ube2w,
Tlr5, Gt(ROSA)26Sor, Gfus, Ptpre, Stim1, Klhdc2, Blnk, Hck, Oscar, Pbx4, Klf15, Mir122, Ahr, Mepe, Nos3, Rgs10, Nfkb2, Postn, Ldha, Chordc1, Ccbe1, Zfp771, Smpdl3b, Ccr6, Lmo2,
Aire, Itgb2, Stau2, Irf8, Nlrp3, Cntf, Smc5, Slc9a6, Msx2, Lmod3, Cebpe, Ctsm, Il10, Zfp260, Ndufs4, Was, Rtp3, Dclre1c, Nfkbib, Mexis, Col4a3, Ifih1, Chrna5, Scyl1, Rb1,
Itgam, Col10a1, Xrcc5, Rbm7, Cstb, Fkbp5, Rnf213, Mvk, Wrn, Sirt7, Glrb, Cyp27b1, Mpz, Ankrd11, Clcn7, Pkn1, Mslnl, Adrb2, Ciita, Ppard, Trib1, Ptger2, Chia1, Pax5, Cd19,
Mecom, Adar, Zfp574, Bnc1, Itch, Lgals3, Shisa6, Sdc4, Bscl2, Gsn, Nampt, Mmp11, Tm4sf19, Clcnkb, Clic5, Crppa, Ptgs2, Cab39, Trim39, Htt, Cd74, Cacna2d1, Hrg, Npc1, Cxcr4,
Nudt15, Cd40, Gpr17, Npc2, Slc25a46, Synj1, Prox1, Psap, Uaca, Morrbid, Bmal1, Sppl2a, Adora2a, Tnfsf11, C9orf72, Ido1, Atn1, Dpp3, Bhlhe41, Parp12, Mthfd1, Prex1, Abce1, Hmox1, C4b,
Xylt1, Cr2, Cd81, Arid4a, Ehmt1, Mefv, Sh3yl1, Nxnl1, Mpo, Fam161a, Zbtb46, Dmp1, Pstpip2, Lyn, Ptpn6, Myct1, Arhgap15, Mospd2, Clca1, Gata1, Ogg1, Avp, Prpf3, Mc4r, Tgm2,
Nlrc3, Cxcl14, Mapt, Usp21, Tcf7, Il2rb, Snrnp40, Pfdn1, 1600014C10Rik, Ercc8, Mllt10, Ppp1r17, Ikzf1, Usp54, Sele, Mgl2, Dcstamp, Hbs1l, Spns2, Ppp1r18, Smap1, Selenow, Zfp474, Pycr2, Sumf1,
Eng, Rasgrp1, Npm1, Spic, Fam210a, Foxn1, Ciao2b, Sun1, Lrrtm1, Twsg1, Jam3, Apex2, Epsti1, Wdr1, Ank, B3gnt6, Cers6, Ache, Pou2af3, Gpr137b, Pi4ka, Ubox5, Kcna5, Thop1, Tcaim,
Plekho2, Shcbp1, C1qtnf7, Foxp3, Tbx20, Ctbs, Pomt1, P2rx7, Nod2, Atp6v1h, Pex7, Ube2b, Ftx, Zeb1, Trpv5, Spi1, Notch3, Mir223, Ankrd46, Selplg, Brd9, Taok1, Sox21, Ptn, Ccr2,
C3ar1, Dkk2, Ank1, Lyst, Csf2, Spink14, Stx11, Kcnj9, Pdgfc, Ercc6, Akna, Ikzf3, Prps1, Trem1, Nfe2l2, Sdhb, C5ar2, Cib1, Kera, Ccl7, Sbno2, Hpse, Pdia6, Sbf1, Ier3,
Kras, Adm2, Fzd1, Itga4, Cxcl5, Mitf, Adgrl4, Thbs4, Ptpn2, Pgr, Sfrp1, Cldn3, Morc3, Stat1, Cx3cl1, 1700016L21Rik, Tet1, Foxn2, Ptger4, Ctsk, Acbd5, Nos2, Thbs1, Gsdmc, Slc28a3,
Hexb, Il23a, Retnlb, Runx2, Lipa, Ltbp3, Trp53, Slc48a1, Hoxa5, Clec2d, Tti2, Tg, Ifnb1, Stra6l, Myh9, Cd300a, Setd5, Dph6, Defb3, Gulo, Rad50, Siglec15, Adamts16, Lbr, Gfi1b,
Spred1, Chst3, Fndc9, Il22, Wwox, Prkdc, Lcn2, Ocstamp, Tet2, Tob2, Clptm1, Eef1d, Ercc2, Ccl2, Kmt2e, Fes, Aars2, Aqp1, Mllt6, Apbb1ip, Ppp2r5c, Nav2, Fbxl19, Pkhd1l1, Cd44,
Scg5, Man2b1, Iqce, Cd68, Cilk1, Fam3a, Gnmt, Btrc, Asl, Lepr, Dock2, Pla2g15, Sos1, Fas, Cxcl9, Kbtbd3, Cx3cr1, Epg5, Ngfr, Rfx5, Tnfsf14, Ggt1, Agtrap, Lrrk1, Fblim1,
Col4a5, Camk4, Lsp1, Itgal, Nckap1l, Gpr55, Msmp, Mir338, Cyrib, Mmp9, Il5, Idua, Wnt4, Bcr, Ccr1, Ldlr, Sgms2, Msi2, Ly6a, Hddc2, Bach2, Flt3, Kitl, Fabp1, Chd7,
Gmds, Unc13d, Prtn3, Akr1a1, Clec4e, Cldn18, Slc4a2, Adipoq, Ldlrad4, Chic1, Scarb2, Il17rb, Phf8, Kl, Plac9, C1ql3, Sostdc1, Cav1, Cebpa, Ppt2, Herc1, Cd209b, Cxcl1, Nr3c1, Fam221a,
Pfkfb2, Mfsd1, Nagk, Dock11, Gnpda1, Ugcg, Rho, Dok3, Rexo2, Stk26, Egr1, Irs1, Gpr101, G6pc3, Smpd1, Cdkn1a, Bloc1s4, Atm, Mdk, Zdhhc13, Rnase6, Tmem256, Sec63, Pik3c2a, Mdm2,
Arhgef1, Pik3r5, Rela, Adgrf5, Stk10, Golga2, Limd1, Ager, Yipf6, Gjd4, Metrn, Abcg1, Kcnk13, Pdk4, C2cd3, Dok7, Jdp2, Micu1, Fam151b, Cers1, Acp2, Mmd, Mapkapk2, Camp, Hspa12a,
Tnfaip8, Dip2c, Atp5if1, Rxfp2, Nalcn, Mki67, Arsa, Dnaaf9, Hif1an, Tnfrsf1a, Pla2g10, Mgrn1, Igf2, Ifngr1, Neu1, Ryk, Lancl2, Ptgs2os, Ace2, Il1rl2, Spink5, Pik3r6, Mdga2, Cyp1a1, Il4ra,
Prkag1, Col17a1, Ttc7, Il36rn, Capza1, Ibsp, Tlr4, Hoxb8, Npas2, Acvr2a, Eps8l2, Mtor, Npffr2, Naglu, Pnma8b, Il18, Adipor2, Duoxa2, Dcc, Itln1, Tnfrsf1b, Litaf, Atp1a3, Coro1a, Ppm1n,
Il2rg, Trex1, Npy2r, Slfn2, Inpp5k, Cdc42, Ccr5, Il6, Mtch2, Cdc7, Nfe2, Clpp, Mfap5, Nfkbia, Sart1, Cacybp, Inpp5d, Steap4, Slc25a17, Lamp3, Pcsk9, Commd9, Chi3l1, Tnfrsf11b, Kmt2a,
Il34, Lep, Agbl4, Bbs5, Slc11a1, Mir592, Tnfrsf11a, Gabarapl2, Cerk, Nexmif, Entpd5, Tcirg1, Xdh, Esrra, Plau, Nrxn1, Nfkb1, Ankfy1, Tmub1, Ciz1, Asah1, Atl2, Phyh, App, Plce1,
Atp6v0d1, Rarres2, Mfng, Slc6a8, Ptprc, Csf3, Wbp1, Gcnt4, Coasy, Rap1gap, Sparc, Irag1, Tardbp, B4galnt2, Cd207, Rnaseh2a, Drd2, Olah, Cps1, Parl, Rin3, Slc13a3, Suco, Abcg5, Vcp,
Setx, Myb, Cp, Chsy1, Pcsk1, Cnn2, Tifab, Ampd1, Atp6v0d2, Notch2, Bbln, Hmox2, Ftl1, Abcd2, Id1, Thrb, Trio, Sftpd, Zc3h12d, Gpsm3, Fam3d, Arrdc4, Spta1, Il17b, Ifng,
Hcst, Trib2, Nsg1, Gcnt1, Nos1, Fstl1, Arhgef16, Tspan33, S100a9, Fbxo10, Nras, Galc, C5ar1, Tnf, Tcim, Hirip3, Ccr3, Lmna, Il1r1, Gab2, Arsg, Nsun5, Cxcr2, Ccr7, Wac,
Sorbs1, Nup35, Trpm2, Npr3, Dtnbp1, Vps33a, Mfsd8, Echs1, Bahd1, Cd40lg, Timp1, Arhgap21, Pias1, Pmepa1, Mir142hg, Susd4, Fut4, Lum, Clec4g, Psma8, Cemip, Lyz2, Acoxl, Lif, Tmem268,
Rel, Cd200, Snd1, Timp2, Ms4a7, Cyp19a1, Tmem248, Csf3r, Prkab1, Macroh2a1, Lrrk2, Hax1, Rnf169, Aspscr1, Pcdh7, Ctsd, Lig4, Trim31, Hycc1, Cd209a, Tmem127, Vcam1, Ppbp, Ociad1, Clp1,
Lgals9, Dnm2, Srpk3, F3, Arhgap25, Raf1, Atp2a2, Cd59a, Samd9l, Fastk, Gns, Selp, Prph2, Rnf149, Ins2, Katnal2, Itgb6, Il18bp, Il13, Atp5mk, Snca, Atp7b, Abhd12, Usp25, Gpr68,
Camsap3, Slc37a4, Tmem64, Rab27a, Lifr, Tlx1, Rnf10, Ly6l, Chrna7, Zfpm1, Epdr1, Sfrp4, Irf4, Impg2, Gnai2, Il2ra, Lacc1, Dlgap2, Mfap2, Rab33b, Setdb2, Vtcn1, Ahnak, Cd82, Fosl2,
Iqcm, Spz1, Fbxo36, Manba, Adgre1, Cdhr3, Mir142, Ifitm5, Clec10a, Hivep3, Trem2, Gm45837, Irgc, Grn, Cebpb, Tnfaip8l2, Sh3bp2, Syk, Smad3, Crabp1, Birc3, Timd6, Glmp, Tnip1, Tspan2,
Fam76b, Rft1, Ccl3, Emc8, Tnfaip3, Stk24, Fos, Tmem115, Plcg2, Fgfr3, Esr2, Csf1, Icam1, Adam8, Hjv, Esr1, Bcs1l, Son, Zdhhc12, Foxo6, Gatad2b, Flt3l, Spp1, Ajuba, Mmp2,
Pth, Arpc1b, Adamdec1, Trappc9, Gba1, Ebf1, Spag11a, Col2a1, Thra, Zfp106, Zfp467, Il4, Tent5a, Btk, Nr4a1, Gpr183, Tgfb1, Pou2af1, Usp32, Cpxm1, Armc2, Hr, Mtnr1a, Flnb, Ebi3,
Marchf6, Ncoa2, Chd9, Bcl2l11, Pik3cd, N4bp1, Ltbp4, Rps9, Susd6, Rabggta, Ctsa, Cxcl15, Jak3, Rac2, Slc33a1, Ms4a8a, Zrsr2, Pik3cg, Ccn3, Plac8

Gene list: MP_ABNORMAL_PHAGOCYTE_MORPHOLOGY
any structural anomaly of cells capable of ingesting particulate matter via phagocytosis
Exact source: MP:0008251
